Protein tyrosine phosphatases receptor type (PTPR)
Homo sapiens, HGNC gene groups

Identifier: HGNC group 813
Parent terms: subgroup of Class I classical Cys-based phosphatases

Members (21):
PTPRVP PTPRO PTPRF PTPRS PTPRC PTPRG PTPRD PTPRM PTPRB PTPRT PTPRZ1 PTPRU PTPRR PTPRE PTPRN2 PTPRH PTPRN PTPRQ PTPRK PTPRJ PTPRA
